Set: Colon RCM-1 PDB:200134 RCM-1 CRC65
Species: Homo sapiens
Database: Enrichr library ProteomicsDB 2020
Set type: proteins with high abundance in a cell line or tissue by mass spectrometry
Resource: https://www.proteomicsdb.org/

Genes (550):
TMEM120A, PEDS1, EPC1, RBKS, PPTC7, ARHGAP5, POLG, CHMP4B, SHROOM1, ARHGAP32, TNRC6C, MGST2, ZNF316, PDZD8, TCF12, LMO7, C15orf40, RCCD1, TUFM, AXIN1, CANT1, SAR1B, TRAM1, CYP51A1, SERPINB6,
ACAD10, HMGB1, TTC12, COQ3, PPIP5K1, FXN, SERINC5, ZBTB2, NFIA, PCNP, AKR7A3, KDM5C, NEO1, ITGB8, ANKS4B, EFNB2, EBAG9, ABCG2, ALG13, LETMD1, IBA57, ACOT8, RGL2, LGALS3, EFNB1,
CAB39L, PKP3, HEPH, GLB1L2, IFNGR1, ADCK5, SFXN5, MED25, ALDOC, HSD11B2, NAXD, CRADD, SCD, TBX3, OXNAD1, DCBLD2, PYCR1, FSD1L, HDAC8, COX4I1, STXBP6, KLC4, ANXA4, ARHGEF16, CCDC28A,
ATP1B1, DEPTOR, TRIM2, FITM2, MPLKIP, EPS8, DDAH1, MRPL14, TMEM161A, MACROD1, PAK2, TBC1D4, SPHK2, TUBB4B, PLEKHA1, RECQL5, HPDL, PRSS8, LRCH1, OXR1, SNX30, BCL2L15, ZFP62, ZNF451, MAF1,
PREB, ERMP1, GPRC5C, UBE2V1, ZNF629, CAPN15, TSC22D1, PCSK9, EXOC6, ZKSCAN1, ADCK1, GPA33, PRR15L, PDPK1, PDE3B, MIPEP, CHMP4C, PGK1, USP3, SDC4, PPCDC, SQLE, PNPLA2, CADPS, ZMIZ2,
LMTK2, ZHX3, RPL36, PALD1, MAP3K1, CHDH, PCCB, OPLAH, POLI, ACP6, EPHB3, IRF6, TMEM181, SRPRB, TMCC1, PDSS1, PLEK2, ERF, ELF3, PARP4, PCMTD1, MPP7, MYO5B, MGAT5, ARHGEF5,
TARBP1, IRS2, NPEPL1, TMT1B, HPGD, SCLY, ALDH2, ITPR3, MTRF1L, MRPS33, TSPAN6, LGALS4, CORO7, TOMM34, CD46, DCAF16, NHSL1, ARFIP2, PPM1H, FRK, ACOT11, DDR1, HAUS5, RASSF7, ELMO3,
PNMA2, ACSL5, MRPS18C, WDR73, SEL1L3, CTNNA1, KRT20, NDRG1, CKMT1B, CDCP1, AFF4, CYCS, DNAJC5, AGAP1, SOWAHC, GTF2IRD1, SENP2, ZFP36L2, PEX5, FNTB, MCAT, IVD, TYW1, ZBTB25, C6orf120,
PPP1R1B, REEP4, NDRG2, ACAA1, CTNND1, CISD3, UBE2V2, KHK, FAT1, UBE3B, UNG, IFITM3, KRT23, USP40, MTG1, PSMD11, ZDHHC6, EPHB2, NMNAT3, IRF2BP2, ABCB1, ST14, CENPQ, ATP13A3, YY1AP1,
LARP6, UQCC4, RHBDF2, WNK2, LIN54, CLDN3, HNF4A, NABP2, DLG3, FAM162A, DTWD1, ING3, AP3M2, TRIM14, MED11, KIAA1191, ABHD14B, TYW5, COX5B, EVI5, ALDH1B1, GDPGP1, MANBAL, TMEM223, TPD52L2,
RBM47, ORMDL3, NDFIP2, STARD13, MELTF, NGRN, SP2, LTBR, ATP1A1, KIAA1586, TACC2, SDC1, SMAD3, CTNNB1, GIPC2, CNNM3, ARFIP1, RMDN3, SNX33, PLXNA2, TJP2, SEMA4B, AGGF1, RAB20, FBXO11,
SLC25A35, CASP10, TGFBR2, PRR15, SERPINB1, UMPS, MED13, NCOA2, ACSM3, REEP3, SACK1B, SLC26A6, VIL1, MPST, DMAC2L, LRP10, MYH14, FCER1G, POLL, CMTM4, TTC21B, CCDC85C, PABIR2, CNNM4, TRERF1,
ARHGEF40, ANKRD10, NDUFAF6, ALDH1A2, DECR2, REPIN1, CDH17, FAM168A, GOLIM4, AK1, EPCAM, ARID4A, TPCN1, MDK, P2RX4, BCL9, POF1B, POGK, LZTFL1, CRYL1, RAB7A, MVP, ALKBH2, EIF6, LCLAT1,
IRAK1, GTF2H5, DDC, HMGB2, EHHADH, LBR, COX19, GTPBP8, SHMT2, ATF2, KDM3A, MUC13, TSPAN3, PCDH1, TMEM128, MCCC1, ARHGAP27, ARHGEF10L, SLC2A1, ACTL6A, PFKFB2, KDM1B, PLCB3, MAPK13, FABP1,
SIRT6, SLC12A2, PDZD11, DIP2A, WIPF2, FXYD3, EPHX2, SNX14, NUDT12, PACS2, KDM6A, EIF4EBP2, KCTD14, CA9, PUS10, BDH1, FAM169A, MOCS3, SELENBP1, SMAD1, SLC7A8, LRRC1, PLXNB1, PFKFB4, ATP5F1C,
TMEM164, SSH3, EEPD1, FOXO3, AKR1C3, CDK16, MED9, OXSM, ITFG2, RNF149, GGT7, NKIRAS2, SULT1A3, CYB5B, WASF1, PNPO, SLIRP, MARVELD3, ASXL2, KLF5, YBEY, PUS7L, TMEM59, SLC41A3, TPD52,
AKR1D1, ENTPD5, CDK8, PPP1R13B, B4GALT7, MRPS25, PCBD1, GNG4, FAM117B, TPPP, ARHGAP39, USH1C, ADAP1, LAD1, CDH1, RSAD1, SLC67A1, CHPT1, MICALL2, GALNT4, CGREF1, SHB, VPS37B, DPEP1, COXFA4L3,
MTUS1, DGAT1, LGALS3BP, TGFBR1, SMAD5, GMDS, TPMT, PMS2P11, AGMAT, SPG21, ACY1, DHRS11, QPRT, MZT2B, MRPS18B, KAT2A, NCOA6, PLS1, PBLD, HDHD3, FBXL6, MAML1, ITGB6, IDH2, TMCO6,
RAVER2, CES2, CAMSAP3, NBEAL1, ENGASE, STAP2, COG2, LPCAT4, ACSS2, B3GNT2, SIRT5, HECA, PFKFB3, ZBTB1, SLC30A6, TST, NT5DC3, FUT4, LYST, HAAO, GLCE, PANK1, ECHS1, ATP5ME, AMACR,
KBTBD11, DBI, KIAA1671, NEU1, HDAC3, REEP6, TMEM51, MRPS34, DENND4C, ERCC5, MYO7B, RNF220, CRIPT, EPS8L3, MRPL42, STX6, DNM1, GBA2, MLX, DNAJC25, COQ5, PARS2, TBL1XR1, FAM8A1, BAP1,
RAD51AP1, AHDC1, SFXN4, GSS, HSD17B2, RPP25, GPX2, POLR2M, MLXIP, MANSC1, TM9SF1, NEDD4, WLS, TRMT2B, BLTP3B, TTC13, NHSL3, ATP8B1, SLC27A2, IFRD2, TM9SF4, MGAT4B, SEC22A, MMAB, COQ7,
MLEC, PLEKHA6, MAGI3, ZNF511, ANXA13, ZHX2, CROCC, INO80C, UQCRC1, ACP1, ALKBH3, PTRH1, DVL3, PCCA, SLC12A7, MIMS2, FHIP1B, PLEKHG4, SORD, CDC50B, SNX7, ABCC3, RIN1, ITGA2, DOCK1
